# sage (salivary gland-expressed bHLH)

Organism: Drosophila melanogaster
Source: GTRD 18.06
Method: at least one ChIP-seq meta-cluster of the factor in the promoter, -1000 to +100 bp from the transcription start site

Bound genes (601):
Cortactin, PKD, CG42238, rols, pns, pst, RpL39, Pepck1, px, Alg3, RpS23, omd, Mi-2, asRNA:CR43629, lncRNA:CR43644, ttk, CG15465, Inx2, lncRNA:CR44868, CG31522, CG12708, haf, Tpc1, CG5953, Nt5c,
tna, B52, lbk, Gli, Dtg, Meics, asRNA:CR44982, RpS27, CG7460, Ddr, qsm, CG12128, CG33725, Pcyt1, insc, goe, RpS7, CG3961, CG13016, CG6592, RpL19, spri, RpL31, bin3, MESR4,
asRNA:CR45305, cg, stan, KrT95D, mura, lncRNA:CR43859, FBgn0082953, RpL27, CG42353, CG31510, dnr1, Rack1, sktl, NFAT, Sesn, fs(2)ltoPP43, CG14100, Sec63, Glut4EF, CG7120, CG4586, CG14965, CG14207, Ets96B, CG11961,
sas, Abd-B, CG12929, CG14223, lncRNA:CR44380, Rap2l, fs(1)N, Cerk, lmd, asRNA:CR46005, kst, Hrb87F, lncRNA:CR44206, jbug, Top1, CG8892, wnd, MTF-1, disco-r, Dhdds, dikar, lncRNA:CR43256, Duox, snoRNA:Me28S-U2134a, snoRNA:Psi28S-2949,
chn, mir-4978, CG6602, lncRNA:CR42794, LanA, CG7943, Tmep, Hsp70Ba, Fbxl7, PolE1, Su(z)2, wake, Su(Tpl), Drsl6, sno, CG34347, PsGEF, fend, Pdk1, Chs2, btsz, Ca-Ma2d, tacc, msn, mir-4977,
CG6051, lin-52, CG13501, CG44194, kek1, Tl, mbc, RpL23, ktub, bun, CG31145, CG14805, mask, Rok, CBP, E(spl)mgamma-HLH, lncRNA:CR45593, geko, Cln7, RpL7, sdt, CG7518, Mrp4, l(2)34Fd, Ptp61F,
Sox14, grh, RpS19a, Cip4, lilli, raskol, AnxB9, CG13300, lncRNA:CR44103, kmr, Nacalpha, SP1173, Drat, Rdh1, CG5112, IP3K1, Sam-S, sp3, CG10466, RpS18, CG11076, Zasp52, lncRNA:CR45962, flfl, GEFmeso,
cnn, Hsp83, tzn, CG15771, nkd, lncRNA:CR31840, rudhira, su(w[a]), ap, cbt, CG32195, gus, Mgat2, Trl, amon, Tom, snoRNA:Me28S-G3255a, ft, lncRNA:CR44276, CG17544, Rab14, bves, Gnpat, cnc, RhoGAP18B,
CG13506, Nxf3, lncRNA:CR44149, Setd3, Dref, chas, CG7884, mir-9378, RnpS1, Mybbp1A, Anp, RpL38, lncRNA:CR44938, asRNA:CR45909, Rilpl, CG14817, RpS15Aa, Sxl, pico, CG31808, lncRNA:CR46015, Nup154, CG6959, CG17327, exex,
Dim1, CG33298, RpL23A, fz, Wnt4, lncRNA:CR45643, Uhg4, boi, Dp, unc-4, lncRNA:CR45993, CG7341, CG13996, E(spl)m3-HLH, Unr, lncRNA:CR45565, asRNA:CR43160, Cad74A, heca, CG2082, cpo, CG5805, fj, Boot, lncRNA:CR44092,
Dscam1, Ip259, RpL37-1, Nelf-E, Samuel, CG7029, CG13531, Pka-R2, zld, lncRNA:CR46257, lncRNA:CR45265, CG12581, lncRNA:CR31044, RpL36, Idi, His3.3B, Egfr, lncRNA:CR44032, Rab1, bib, Apoltp, NaCP60E, Dyrk2, ago, Lsd-2,
bnl, gzl, Rgk1, sens-2, NTPase, eIF2beta, beta-Spec, RpL4, Sc2, RpL14, CG17065, alpha-Catr, cwo, RpS27A, CG32767, halo, RpS14a, a, Regnase-1, otk, Cmpk, snoRNA:Or-aca2, eEF1alpha1, Thor, RpL37A,
CG7227, CG4927, CG8066, lncRNA:CR46229, Piezo, CG43867, CG11069, ovo, Cirl, mlt, Spase22-23, FBgn0003888, Fsn, kuz, eRF3, CG3358, Abcd3, CrebA, ftz-f1, sano, RpL7A, CG6340, Spec2, Adf1, Ten-a,
RpL18A, fs(1)h, slp1, nop5, Tre1, CG18132, Nup205, spirit, msi, REG, mRpS6, mav, DNaseII, Prp3, dx, RASSF8, sick, Gdap2, CG16717, Sodh2, RyR, jing, CG32264, E(spl)m5-HLH, B4,
FoxK, E(spl)mbeta-HLH, lncRNA:CR44723, Wdr81, snoRNA:U49:66Db, CG10663, Toll-7, CG8908, Adsl, crol, lncRNA:CR30009, FBgn0260441, Eip63E, out, Eaf, Sumo, lncRNA:CR46075, sd, Src64B, Cnx99A, pio, pyd, Dpit47, Ama, H2.0,
Nhe1, CG43736, FBgn0003328, IntS2, mRpS16, Gs2, CG12091, snoRNA:Or-aca5, lncRNA:CR44895, Cht7, COX7AL2, CG2930, CG6891, aay, snoRNA:Me28S-A1322, snoRNA:Psi18S-996, Imp, CG10433, CG9743, lncRNA:CR43654, lncRNA:CR45793, CG3776, lncRNA:CR44727, rpr, for,
CG34126, lncRNA:CR44294, Acbp1, snoRNA:Me28S-A982a, CG31038, Indy, eIF2Bbeta, dpy, bys, lncRNA:CR44966, hid, CG8034, CG6398, E2f1, InR, snoRNA:Me28S-U2134b, mfas, lncRNA:CR45937, AIMP1, l(3)neo38, wech, RasGAP1, RpL9, RapGAP1, Chchd2,
CG32100, lncRNA:CR42549, RpL17, Tnks, l(1)G0320, mir-954, CG12643, snoRNA:Psi28S-2626, eEF1gamma, Obp99b, Rgl, ph-p, snoRNA:Psi28S-3327a, CG12290, asRNA:CR45270, BCAS2, RpL13A, Ubi-p63E, arr, CG15747, Sirup, CG31121, ATPsynG, sdk, FBgn0029082,
mtgo, neo, CG13917, mab-21, AP-2sigma, Lapsyn, fry, GstD1, DAAM, babos, salm, Dph4, CG14947, caps, snoRNA:Psi28S-1232, CdGAPr, lncRNA:CR34044, CG7601, CG3698, CG2991, FBgn0266526, Not1, sqz, bbg, lin-28,
Hr3, CG5715, htl, D2hgdh, Atxn7, yps, Ten-m, sgg, unc79, RpL8, rg, Ripalpha, brwl, FBgn0050497, snoRNA:Me28S-U3344a, yin, lncRNA:CR43837, Fhos, Nek2, app, Tis11, crb, by, Atet, C15,
Svil, Adk2, side-V, mts, lawc, CG32369, Prosap, dysf, RpS5a, ken, ms(3)K81, TP53INP, RpS15, unc-119, CG8642, Nup37, melt, ssp2, PAN2, apt, CG3104, Mnt, chif, snoRNA:Me28S-A774a, SC35,
CR33222, Axn, FBgn0259700, Tet, lncRNA:CR45624, RpS21, CG16787, Men-b, AnxB11, CG10731, RpS10b, CG7879, RpL22, so, Wdr59, Ulp1, Nup98-96, Gr5a, EcR, pk, Rb97D, RpS17, Cys, Brd, LanB2,
CG30159, RpL41, CG1806, shn, CIA30, ps, ec, RpS28b, NK7.1, lncRNA:CR44499, CG32447, snoRNA:U49:66Da, TTLL5, vig2, CG45087, ATPsynbeta, RpS6, CG5500, spi, Fas2, snRNA:U1:21D, Gdi, CG46339, Grl40a, CG13018,
CG42507, CG44838, CG7506, Ugalt, net, CG12065, RpL13, lncRNA:CR44773, RpL24, mir-308, scrib, Sema5c, HmgZ, RpS4, Mal-A5, Gmppb, clu, Hph, tRNA:Gln-TTG-2-1, CG42271, Rbfox1, RpL32, plu, hang, snoRNA:Me28S-A774b,
numb
